# knees

Organism: Homo sapiens
Source: Harmonizome dataset GeneRIF Biological Term Annotations
Set type: biological term
Association: gene-biological term associations from literature-supported statements describing functions of genes
Measurement: association by literature curation

Genes (16):
COL1A1, MMP2, TIMP1, PTGES, MMP9, IL6, IL10, TIMP2, MMP3, BMPR1A, CNR2, SERPINE1, IGF1, PTGS2, PLAU, CNR1
